GO term: ubiquitin-specific protease binding
Species: Sus scrofa
Database: Gene Ontology annotations
Description: Binding to a ubiquitin-specific protease.
Identifier: GO:1990381
Synonyms: deubiquitinase binding; deubiquitinating enzyme binding
Parent terms: is a protease binding
Aspect: molecular function
Evidence codes: IEA electronic annotation

Genes annotated directly: enables, IEA (11):
AMFR, TIFAB, BAG6, SELENOS, RAD23A, SYVN1, MARCHF6, LCOR, VCP, SART3, SPATA2
